Organism: Homo sapiens
Source: Harmonizome dataset Pathway Commons Protein-Protein Interactions
Set type: interacting protein
Association: protein-protein associations from low-throughput or high-throughput protein-protein interaction data
Measurement: association by data aggregation

Genes (46):
AMBRA1, AURKA, CDK2, COG1, COG2, COG3, COG4, COG5, COG6, COG8, CORO1C, DDA1, DDB1, DYNLL1, DYNLL2, EGFR, EIF4A1, ELOC, EXOC3, EXOC4, FOLR1, GNAI2, GNG12, HNRNPD, HSBP1,
KRT7, MAP4, MISP, NEK9, PKM, POC1A, POC1B, PPP1R12A, RAI14, RPA2, SCFD1, SPECC1, SQSTM1, STOM, TMOD3, TPM1, TPM2, TRAF2, TRAF3, TRAF5, UBC

Set: COG7
component of oligomeric golgi complex 7. The protein encoded by this gene resides in the golgi, and constitutes one of the 8 subunits of the conserved oligomeric Golgi (COG) complex, which is required for normal golgi morphology and localization. Mutations in this gene are associated with the congenital disorder of glycosylation type IIe.[provided by RefSeq, May 2010] (NCBI Entrez Gene Database, 91949)
Link: http://www.ncbi.nlm.nih.gov/gene/91949
